GO0043278 response to morphine
Homo sapiens, miEAA, miRWalk GO mature

microRNAs (40):
hsa-let-7a-5p, hsa-let-7b-5p, hsa-let-7d, hsa-let-7f-5p, hsa-miR-1-3p, hsa-miR-106a-5p, hsa-miR-10b-5p, hsa-miR-122-5p, hsa-miR-124-3p, hsa-miR-130a-3p, hsa-miR-155-5p, hsa-miR-1914-3p, hsa-miR-19b-3p, hsa-miR-200c-3p, hsa-miR-203a-3p, hsa-miR-204-5p, hsa-miR-205-5p, hsa-miR-206, hsa-miR-21-5p, hsa-miR-212-3p, hsa-miR-222-3p, hsa-miR-224-5p, hsa-miR-26b-5p, hsa-miR-27b-3p, hsa-miR-302a-3p,
hsa-miR-30a-5p, hsa-mir-31, hsa-miR-31-5p, hsa-miR-320a-3p, hsa-miR-335-5p, hsa-miR-342-3p, hsa-miR-34a-5p, hsa-miR-484, hsa-miR-615-3p, hsa-miR-744-3p, hsa-miR-877-3p, hsa-miR-92a-3p, hsa-miR-96-5p, hsa-miR-98-5p, hsa-miR-99b-3p
